Organism: Homo sapiens
Source: Gene Ontology annotations
Aspect: biological process
Evidence codes: IEA electronic annotation

Genes annotated directly (2):
- NRP1 (neuropilin 1): involved in, IEA
- NRP2 (neuropilin 2): involved in, IEA

GO term: sensory neuron axon guidance
The process in which the migration of an axon growth cone of a sensory neuron is directed to a specific target site in response to a combination of attractive and repulsive cues. A sensory neuron is an afferent neuron conveying sensory impulses.
Identifier: GO:0097374
Parent terms: is a axon guidance
